Organism: Homo sapiens
Source: Enrichr library Tabula Sapiens
Set type: marker genes of a cell type
Resource: https://tabula-sapiens-portal.ds.czbiohub.org/

Genes (100):
A2M ADAMTS1 ADIRF B2M CALM1 CD74 DDX5 EEF1A1 EIF1 FABP4 FLT1 FOS FOSB FTH1 FTL GSN H3-3B HLA-A HLA-B HLA-E HSP90AA1 HSP90AB1 HTN1 HTN3 IFITM3
ITM2B JUN MGP MT-ATP6 MT-CO1 MT-CO2 MT-CO3 MT-CYB MT-ND1 MT-ND2 MT-ND3 MT-ND4 MT-ND5 NFKBIA PECAM1 PRB3 PRB4 PTMA RACK1 RPL11 RPL12 RPL13A RPL15 RPL18 RPL18A
RPL19 RPL28 RPL29 RPL3 RPL30 RPL32 RPL34 RPL35A RPL36 RPL37 RPL37A RPL41 RPL7A RPL8 RPL9 RPLP1 RPLP2 RPS11 RPS14 RPS15 RPS15A RPS16 RPS18 RPS19 RPS2
RPS20 RPS23 RPS24 RPS27 RPS27A RPS28 RPS29 RPS3 RPS4X RPS6 RPS8 RPS9 S100A6 SCGB3A1 SPARCL1 STATH STC1 TIMP3 TMSB10 TMSB4X TPT1 TXNIP VIM VWF ZFP36

Gene set: Salivary Gland-endothelial Cell
